# protein localization to endosome

Organism: Caenorhabditis elegans
Source: Gene Ontology annotations
Aspect: biological process
Evidence codes: IMP mutant phenotype

A process in which a protein is transported to, or maintained in, a location within an endosome.

Genes annotated directly (1):
- kpc-1 (Furin-like protease kpc-1): involved in, IMP (has input dma-1) PMID:26974341

Further genes annotated to more specific terms (3):
fhip-1, lin-10, ubc-19

Identifier: GO:0036010
Synonyms: protein localisation in endosome; protein localization in endosome
Parent terms: is a protein localization to organelle
Child terms with annotated genes: protein localization to early endosome (3)
